Organism: Danio rerio
Source: Alliance of Genome Resources disease annotations
Evidence codes: IEA electronic annotation

Associated genes (14):
- nfkbiab (nuclear factor of kappa light polypeptide gene enhancer in B-cells inhibitor, alpha b): implicated via orthology, IEA based on NFKBIA (Hsa)
- gstt1b (glutathione S-transferase theta 1b): implicated via orthology, IEA based on GSTT1 (Hsa)
- icam3 (intercellular adhesion molecule 3): marker via orthology, IEA based on ICAM1 (Hsa)
- gstm.2 (glutathione S-transferase mu tandem duplicate 2): implicated via orthology, IEA based on GSTM1 (Hsa)
- il10 (interleukin 10): marker via orthology, IEA based on IL10 (Hsa)
- gstm.1 (glutathione S-transferase mu, tandem duplicate 1): implicated via orthology, IEA based on GSTM1 (Hsa)
- nfkbiaa (nuclear factor of kappa light polypeptide gene enhancer in B-cells inhibitor, alpha a): implicated via orthology, IEA based on NFKBIA (Hsa)
- il6 (interleukin 6 (interferon, beta 2)): marker via orthology, IEA based on IL6 (Hsa)
- junba (JunB proto-oncogene, AP-1 transcription factor subunit a): marker via orthology, IEA based on JUNB (Hsa)
- cd68 (CD68 molecule): marker via orthology, IEA based on CD68 (Hsa)
- klhdc8b (kelch domain containing 8B): implicated via orthology, IEA based on KLHDC8B (Hsa)
- gstt1a (glutathione S-transferase theta 1a): implicated via orthology, IEA based on GSTT1 (Hsa)
- junbb (JunB proto-oncogene, AP-1 transcription factor subunit b): marker via orthology, IEA based on JUNB (Hsa)
- jun (Jun proto-oncogene, AP-1 transcription factor subunit): marker via orthology, IEA based on JUN (Hsa)

Disease: Hodgkin's lymphoma
A lymphoma that is marked by the presence of a type of cell called the Reed-Sternberg cell.
Identifier: DOID:8567
Synonyms: CHL; HL; Hodgkin's disease; Hodgkin's sarcoma; Hodgkin disease; Hodgkin lymphoma
Parent terms: is a lymphoma
